Relations of Homo sapiens CLASRP in MSigDB transcription factor motif sets, through Pathway Commons

CLASRP has its expression controlled by ELK1; GTF3A; HSF1; HSF2; MTF1; TCF3.